microRNA set: negative regulation of thymocyte apoptotic process (GO:0070244)
Species: Mus musculus
Database: miEAA, GO Annotations indirect mature

microRNAs (34):
- mmu-miR-101a-3p
- mmu-miR-101b-3p
- mmu-miR-106a-5p
- mmu-miR-106b-5p
- mmu-miR-107-3p
- mmu-miR-129-5p
- mmu-miR-144-3p
- mmu-miR-149-5p
- mmu-miR-15a-5p
- mmu-miR-15b-5p
- mmu-miR-16-5p
- mmu-miR-17-3p
- mmu-miR-17-5p
- mmu-miR-1907
- mmu-miR-195a-5p
- mmu-miR-199a-5p
- mmu-miR-20a-5p
- mmu-miR-20b-5p
- mmu-miR-210-3p
- mmu-miR-24-3p
- mmu-miR-3093-5p
- mmu-miR-3097-3p
- mmu-miR-31-5p
- mmu-miR-3102-3p
- mmu-miR-322-5p
- mmu-miR-329-3p
- mmu-miR-362-3p
- mmu-miR-374b-5p
- mmu-miR-497a-5p
- mmu-miR-5101
- mmu-miR-541-5p
- mmu-miR-544-5p
- mmu-miR-717
- mmu-miR-7b-5p
